DENATONIUM
Homo sapiens, Probes & Drugs

Targets (9):
- MEN1 (menin 1): biochemical pActivity 4.95
- TSHR (thyroid stimulating hormone receptor): biochemical pActivity 5.2
- TAS2R13 (taste 2 receptor member 13): agonist
- CYP2D6 (cytochrome P450 family 2 subfamily D member 6 (gene/pseudogene)): biochemical pActivity 8.1
- TAS2R10 (taste 2 receptor member 10): agonist; biochemical pActivity 4.13; cellular pActivity 4.16
- TAS2R30 (taste 2 receptor member 30): agonist; biochemical pActivity 6.57
- LMNA (lamin A/C): biochemical pActivity 8.35
- KMT2A (lysine methyltransferase 2A): biochemical pActivity 4.95
- TAS2R46 (taste 2 receptor member 46): agonist
